# tRNA-specific adenosine deaminase activity

Organism: Pseudomonas aeruginosa PAO1
Source: Gene Ontology annotations
Aspect: molecular function
Evidence codes: IEA electronic annotation

Catalysis of the reaction: adenosine + H2O = inosine + NH4+, in a tRNA molecule.

Genes annotated directly (1):
- PA3767 (hypothetical protein): enables, IEA

Identifier: GO:0008251
Synonyms: tRNA-adenosine deaminase activity
Parent terms: is a adenosine deaminase activity; is a catalytic activity, acting on a tRNA
Child terms with annotated genes: tRNA-specific adenosine-34 deaminase activity (1)
